Organism: Homo sapiens
Source: Gene Ontology annotations
Aspect: biological process
Evidence codes: IDA direct assay; IEA electronic annotation

Genes annotated directly (2):
- UCK1 (uridine-cytidine kinase 1): involved in, IDA PMID:11306702; IEA
- UCK2 (uridine-cytidine kinase 2): acts upstream of or within, IDA PMID:27239701 | involved in, IDA PMID:11306702; IDA PMID:27239701; IEA

Genes annotated directly: involved in, IEA (4):
- CDA (cytidine deaminase)
- UCKL1 (uridine-cytidine kinase 1 like 1)
- UPP1 (uridine phosphorylase 1)
- UPP2 (uridine phosphorylase 2)

GO term: UMP salvage
Any process which produces UMP, uridine monophosphate, from derivatives of it (e.g. cytidine, uridine, cytosine) without de novo synthesis.
Identifier: GO:0044206
Synonyms: UMP biosynthesis via nucleoside salvage pathway; UMP biosynthetic process via nucleoside salvage pathway
Parent terms: is a UMP biosynthetic process; is a pyrimidine ribonucleotide salvage
